# teratoma

Organism: Xenopus laevis
Source: Alliance of Genome Resources disease annotations
Evidence codes: IEA electronic annotation

A germ cell and embryonal cancer that is an encapsulated tumor with tissue or organ components resembling normal derivatives of all three germ layers.

Associated genes (12):
- pgm1.S (phosphoglucomutase 1 S homeolog): implicated via orthology, IEA based on PGM1 (Hsa)
- pgm1.L (phosphoglucomutase 1 L homeolog): implicated via orthology, IEA based on PGM1 (Hsa)
- bax.L (BCL2-associated X protein L homeolog): marker via orthology, IEA based on BAX (Hsa)
- tymp.L (thymidine phosphorylase L homeolog): marker via orthology, IEA based on TYMP (Hsa)
- nme2.S (NME/NM23 nucleoside diphosphate kinase 2 S homeolog): implicated via orthology, IEA based on NME2 (Hsa)
- bax.S (BCL2-associated X protein S homeolog): marker via orthology, IEA based on BAX (Hsa)
- nme2.L (NME/NM23 nucleoside diphosphate kinase 2 L homeolog): implicated via orthology, IEA based on NME2 (Hsa)
- wnt2b.L (Wnt family member 2B L homeolog): marker via orthology, IEA based on WNT2B (Hsa)
- pgm3.L (phosphoglucomutase 3 L homeolog): implicated via orthology, IEA based on PGM3 (Hsa)
- tert.L (telomerase reverse transcriptase L homeolog): marker via orthology, IEA based on TERT (Hsa)
- ctnnb1.L (catenin beta 1 L homeolog): marker via orthology, IEA based on CTNNB1 (Hsa)
- ctnnb1.S (catenin beta 1 S homeolog): marker via orthology, IEA based on CTNNB1 (Hsa)

Further genes annotated to more specific terms (8):
- gpc3.L (glypican 3 L homeolog)
- gpc3.S (glypican 3 S homeolog)
- krasl.L (KRAS proto-oncogene, GTPase like L homeolog)
- krasl.S (KRAS proto-oncogene, GTPase like S homeolog)
- pitx2.L (paired like homeodomain 2 L homeolog)
- pitx2.S (paired like homeodomain 2 S homeolog)
- smad2.L (SMAD family member 2 L homeolog)
- smad2.S (SMAD family member 2 S homeolog)

Identifier: DOID:3307
Synonyms: dysembryoma; dysembryomas; teratoid tumor; teratoid tumors; teratomas
Parent terms: is a germ cell and embryonal cancer
Child terms with annotated genes: atypical teratoid rhabdoid tumor (2); mature teratoma (6)
